Gene list: IgE immunoglobulin complex
Species: Homo sapiens
Database: Enrichr library Jensen COMPARTMENTS
Set type: proteins located in a subcellular compartment
Resource: http://compartments.jensenlab.org/

Genes (57):
- ADORA3 (adenosine A3 receptor)
- ALB (albumin)
- BATF (basic leucine zipper ATF-like transcription factor)
- BLNK (B cell linker)
- C4B (complement C4B (Chido/Rodgers blood group))
- CCL17 (C-C motif chemokine ligand 17)
- CCL2 (C-C motif chemokine ligand 2)
- CCL3 (C-C motif chemokine ligand 3)
- CCL5 (C-C motif chemokine ligand 5)
- CD19 (CD19 molecule)
- CD2 (CD2 molecule)
- CD209 (CD209 molecule)
- CD38 (CD38 molecule)
- CD4 (CD4 molecule)
- CD40 (CD40 molecule)
- CD40LG (CD40 ligand)
- CD58 (CD58 molecule)
- CD63 (CD63 molecule)
- CD79A (CD79a molecule)
- CD79B (CD79b molecule)
- CD9 (CD9 molecule)
- CLC (Charcot-Leyden crystal galectin)
- CMA1 (chymase 1)
- CSF2 (colony stimulating factor 2)
- CX3CL1 (C-X3-C motif chemokine ligand 1)
- CX3CR1 (C-X3-C motif chemokine receptor 1)
- DYNLT1 (dynein light chain Tctex-type 1)
- ENPP3 (ectonucleotide pyrophosphatase/phosphodiesterase 3)
- EPX (eosinophil peroxidase)
- FCER1A (Fc epsilon receptor Ia)
- FCER2 (Fc epsilon receptor II)
- GHITM (growth hormone inducible transmembrane protein)
- HDX (highly divergent homeobox)
- ID2 (inhibitor of DNA binding 2)
- IL10 (interleukin 10)
- IL13 (interleukin 13)
- IL2 (interleukin 2)
- IL33 (interleukin 33)
- IL3RA (interleukin 3 receptor subunit alpha)
- IL4 (interleukin 4)
- IL4R (interleukin 4 receptor)
- IL5 (interleukin 5)
- IRF4 (interferon regulatory factor 4)
- ITIH4 (inter-alpha-trypsin inhibitor heavy chain 4)
- KIT (KIT proto-oncogene, receptor tyrosine kinase)
- KITLG (KIT ligand)
- NOX3 (NADPH oxidase 3)
- NPTN (neuroplastin)
- PLVAP (plasmalemma vesicle associated protein)
- PTPRC (protein tyrosine phosphatase receptor type C)
- RNASE3 (ribonuclease A family member 3)
- RXRA (retinoid X receptor alpha)
- SMU1 (SMU1 DNA replication regulator and spliceosomal factor)
- SYK (spleen associated tyrosine kinase)
- TLR1 (toll like receptor 1)
- TNFAIP3 (TNF alpha induced protein 3)
- TPT1 (tumor protein, translationally-controlled 1)
